Elevated circulating creatine kinase activity (part 1 of 2)
Homo sapiens, Human Phenotype Ontology gene annotations

The activity of creatine kinase in the blood circulation is above the upper limit of normal.

Identifier: HP:0003236
Synonyms: Elevated blood creatine phosphokinase; Elevated circulating creatine phosphokinase; Elevated creatine kinase; Elevated creatine kinase concentration; Elevated creatine kinase level; Elevated creatine kinase level in blood
Parent terms: is a Abnormal circulating creatine kinase activity
Child terms with annotated genes: Mildly elevated creatine kinase (70); Elevated creatine kinase after exercise (14); Highly elevated creatine kinase (14); Extremely elevated creatine kinase (3)

Genes with this phenotype in their diseases (286):
- ABCD3: (OMIM:621446)
- ACADM: Medium chain acyl-CoA dehydrogenase deficiency (ORPHA:42, occasional)
- ACADVL: very long chain acyl-CoA dehydrogenase deficiency (OMIM:201475); Very long chain acyl-CoA dehydrogenase deficiency (ORPHA:26793, occasional)
- ACTA1: Zebra body myopathy (ORPHA:97240, very frequent); Typical nemaline myopathy (ORPHA:171436, occasional)
- ACTN2: myopathy, distal, 6, adult-onset, autosomal dominant (OMIM:618655)
- ADK: adenosine kinase deficiency (OMIM:614300, 3/6)
- ADRA2A: lipodystrophy, familial partial, type 8 (OMIM:620679, 3/3)
- ADSS1 (adenylosuccinate synthase 1): Adenylosuccinate synthetase-like 1-related distal myopathy (ORPHA:482601, very frequent)
- AGL: glycogen storage disease III (OMIM:232400)
- AHCY: S-adenosylhomocysteine hydrolase deficiency (ORPHA:88618, frequent)
- AIFM1: Charcot-Marie-Tooth disease X-linked recessive 4 (OMIM:310490, 2/2)
- ALDOA: glycogen storage disease due to aldolase A deficiency (OMIM:611881, 1/1)
- ALG14: Congenital myasthenic syndrome with glycosylation defect (ORPHA:353327, occasional)
- ALG2: Congenital myasthenic syndrome with glycosylation defect (ORPHA:353327, occasional)
- AMACR: Congenital bile acid synthesis defect type 4 (ORPHA:79095, occasional)
- ANO5: Isolated asymptomatic elevation of creatine phosphokinase (ORPHA:206599, obligate); autosomal recessive limb-girdle muscular dystrophy type 2L (OMIM:611307, 12/12); Anoctamin-5-related limb-girdle muscular dystrophy R12 (ORPHA:206549, frequent); 1 more
- ANXA11: inclusion body myopathy and brain white matter abnormalities (OMIM:619733, 9/11)
- AP5Z1: Autosomal recessive spastic paraplegia type 48 (ORPHA:306511, frequent)
- APTX (aprataxin): ataxia, early-onset, with oculomotor apraxia and hypoalbuminemia (OMIM:208920, 8/11); coenzyme Q10 deficiency, primary, 1 (OMIM:607426)
- AR: Kennedy disease (OMIM:313200)
- ATP2A2: Rhabdomyolysis 2 (OMIM:621236, 3/5)
- ATP5F1D (ATP synthase F1 subunit delta): mitochondrial complex V (ATP synthase) deficiency, nuclear type 5 (OMIM:618120, 1/2)
- B3GALNT2: Muscle-eye-brain disease (ORPHA:588, very frequent); muscular dystrophy-dystroglycanopathy (congenital with brain and eye anomalies), type a, 11 (OMIM:615181, 6/6)
- B4GALT1: B4GALT1-CDG (ORPHA:79332, very frequent); B4GALT1-congenital disorder of glycosylation (OMIM:607091, 1/1)
- B4GAT1: muscular dystrophy-dystroglycanopathy (congenital with brain and eye anomalies), type A13 (OMIM:615287)
- BAG3: myofibrillar myopathy 6 (OMIM:612954, 3/3); Charcot-Marie-Tooth disease axonal type 2JJ (OMIM:621095, 1/2); autosomal dominant distal hereditary motor neuronopathy 15 (OMIM:621094, 4/6)
- BAZ1B: Williams syndrome (ORPHA:904, frequent)
- BICD2: autosomal dominant childhood-onset proximal spinal muscular atrophy with contractures (OMIM:615290, 1/4)
- BUD23: Williams syndrome (ORPHA:904, frequent)
- C19orf12: neurodegeneration with brain iron accumulation 4 (OMIM:614298)
- C1QBP: combined oxidative phosphorylation deficiency 33 (OMIM:617713, 1/4)
- CA2: Osteopetrosis with renal tubular acidosis (ORPHA:2785, frequent)
- CACNA1S: congenital myopathy 18 (OMIM:620246, 2/11)
- CAPN3: autosomal recessive limb-girdle muscular dystrophy type 2A (OMIM:253600, 6/6); Calpain-3-related limb-girdle muscular dystrophy R1 (ORPHA:267, frequent); muscular dystrophy, limb-girdle, autosomal dominant 4 (OMIM:618129)
- CASQ1: myopathy due to calsequestrin and SERCA1 protein overload (OMIM:616231, 8/10); Vacuolar myopathy with sarcoplasmic reticulum protein aggregates (ORPHA:88635, very frequent)
- CAV3: isolated elevated serum creatine phosphokinase levels (OMIM:123320); Isolated asymptomatic elevation of creatine phosphokinase (ORPHA:206599, obligate); rippling muscle disease 2 (OMIM:606072, 8/8); 1 more
- CAVIN1: congenital generalized lipodystrophy type 4 (OMIM:613327, 5/5)
- CFL2: Typical nemaline myopathy (ORPHA:171436, occasional)
- CHCHD10 (coiled-coil-helix-coiled-coil-helix domain containing 10): autosomal dominant mitochondrial myopathy with exercise intolerance (OMIM:616209); lower motor neuron syndrome with late-adult onset (OMIM:615048); Lower motor neuron syndrome with late-adult onset (ORPHA:276435, frequent)
- CHKB: megaconial type congenital muscular dystrophy (OMIM:602541, 15/15)
- CLIP2: Williams syndrome (ORPHA:904, frequent)
- CNBP: myotonic dystrophy type 2 (OMIM:602668)
- COA7: spinocerebellar ataxia, autosomal recessive, with axonal neuropathy 3 (OMIM:618387)
- COG6 (component of oligomeric golgi complex 6): COG6-congenital disorder of glycosylation (OMIM:614576, 3/9)
- COG7: COG7-CDG (ORPHA:79333, frequent); COG7-congenital disorder of glycosylation (OMIM:608779, 3/3)
- COG8: COG8-congenital disorder of glycosylation (OMIM:611182, 2/2)
- COL12A1: Bethlem myopathy 2 (OMIM:616471, 4/5); Bethlem muscular dystrophy (ORPHA:610, frequent); Ullrich congenital muscular dystrophy (ORPHA:75840, very frequent)
- COL4A1: autosomal dominant familial hematuria-retinal arteriolar tortuosity-contractures syndrome (OMIM:611773, 14/14); HANAC syndrome (ORPHA:73229, frequent); brain small vessel disease 1 with or without ocular anomalies (OMIM:175780)
- COL6A1: Bethlem muscular dystrophy (ORPHA:610, frequent); Bethlem myopathy 1A (OMIM:158810); Ullrich congenital muscular dystrophy (ORPHA:75840, very frequent)
- COL6A2: Ullrich congenital muscular dystrophy 1B (OMIM:620727, 3/4); Bethlem myopathy 1B (OMIM:620725, 9/9); Bethlem muscular dystrophy (ORPHA:610, frequent); 2 more
- COL6A3: Ullrich congenital muscular dystrophy 1C (OMIM:620728, 2/5); Bethlem muscular dystrophy (ORPHA:610, frequent); Ullrich congenital muscular dystrophy (ORPHA:75840, very frequent)
- COL9A3: epiphyseal dysplasia, multiple, 3 (OMIM:600969)
- COQ2: coenzyme Q10 deficiency, primary, 1 (OMIM:607426)
- COQ4: neonatal encephalomyopathy-cardiomyopathy-respiratory distress syndrome (OMIM:616276, 1/5)
- COX16: mitochondrial complex IV deficiency, nuclear type 22 (OMIM:619355, 1/2)
- COX20 (cytochrome c oxidase assembly factor COX20): mitochondrial complex IV deficiency, nuclear type 11 (OMIM:619054)
- CPT1A: carnitine palmitoyl transferase 1A deficiency (OMIM:255120)
- CPT2: Carnitine palmitoyl transferase II deficiency, myopathic form (ORPHA:228302, occasional); Carnitine palmitoyl transferase II deficiency, severe infantile form (ORPHA:228305, frequent); Carnitine palmitoyl transferase II deficiency, neonatal form (ORPHA:228308, frequent); 2 more
- CRPPA: Muscle-eye-brain disease (ORPHA:588, very frequent); autosomal recessive limb-girdle muscular dystrophy type 2U (OMIM:616052, 4/4); muscular dystrophy-dystroglycanopathy (congenital with brain and eye anomalies), type A, 7 (OMIM:614643, 6/6)
- CRYAB: dilated cardiomyopathy 1II (OMIM:615184, 1/1); fatal infantile hypertonic myofibrillar myopathy (OMIM:613869, 4/4)
- DAG1: Alpha-dystroglycan-related limb-girdle muscular dystrophy R16 (ORPHA:280333, very frequent); Muscle-eye-brain disease with bilateral multicystic leucodystrophy (ORPHA:370997, frequent); Isolated asymptomatic elevation of creatine phosphokinase (ORPHA:206599, obligate); 2 more
- DGUOK: autosomal recessive progressive external ophthalmoplegia with mitochondrial DNA deletions 4 (OMIM:617070)
- DHX16: neuromuscular disease and ocular or auditory anomalies with or without seizures (OMIM:618733, 1/4)
- DMD: Duchenne muscular dystrophy (OMIM:310200, 1/1); Becker muscular dystrophy (ORPHA:98895, very frequent); Duchenne muscular dystrophy (ORPHA:98896, very frequent); 2 more
- DMGDH: Dimethylglycine dehydrogenase deficiency (ORPHA:243343, very frequent); dimethylglycine dehydrogenase deficiency (OMIM:605850)
- DNA2: mitochondrial DNA deletion syndrome with progressive myopathy (OMIM:615156, 1/4)
- DNAJB4: congenital myopathy 21 with early respiratory failure (OMIM:620326, 3/4)
- DNAJB6: autosomal dominant limb-girdle muscular dystrophy type 1D (DNAJB6) (OMIM:603511)
- DNAJC30: Williams syndrome (ORPHA:904, frequent)
- DNM2: fetal akinesia-cerebral and retinal hemorrhage syndrome (OMIM:615368); autosomal dominant centronuclear myopathy (OMIM:160150, 2/4)
- DNMT3B: Facioscapulohumeral dystrophy (ORPHA:269, very frequent)
- DPAGT1: Congenital myasthenic syndrome with glycosylation defect (ORPHA:353327, occasional)
- DPM1: DPM1-CDG (ORPHA:79322, very frequent); congenital disorder of glycosylation type 1E (OMIM:608799)
- DPM2 (dolichyl-phosphate mannosyltransferase subunit 2, regulatory): congenital muscular dystrophy with intellectual disability and severe epilepsy (OMIM:615042); Congenital muscular dystrophy with intellectual disability and severe epilepsy (ORPHA:329178, frequent)
- DPM3: DPM3-congenital disorder of glycosylation (OMIM:612937, 2/2)
- DPYS (dihydropyrimidinase): dihydropyrimidinuria (OMIM:222748, 1/1)
- DTNA: myopathy with myalgia, increased serum creatine kinase, and with or without episodic rhabdomyolysis 2 (OMIM:620971, 12/12)
- DUX4: Facioscapulohumeral dystrophy (ORPHA:269, very frequent)
- DUX4L1: Facioscapulohumeral dystrophy (ORPHA:269, very frequent)
- DYSF: autosomal recessive limb-girdle muscular dystrophy type 2B (OMIM:253601, 25/25); Dysferlin-related limb-girdle muscular dystrophy R2 (ORPHA:268, very frequent); Miyoshi muscular dystrophy 1 (OMIM:254130); 1 more
- EIF4H: Williams syndrome (ORPHA:904, frequent)
- ELN: Williams syndrome (ORPHA:904, frequent)
- EMD (emerin): Emery-Dreifuss muscular dystrophy 1, X-linked (OMIM:310300, 1/1); X-linked Emery-Dreifuss muscular dystrophy (ORPHA:98863, very frequent)
- ENO3: glycogen storage disease due to muscle beta-enolase deficiency (OMIM:612932)
- EPG5: Vici syndrome (OMIM:242840, 7/7); neurodevelopmental disorder with parkinsonism or other movement abnormalities (OMIM:621506, 6/6)
- FAM111B (FAM111 trypsin like peptidase B): hereditary sclerosing poikiloderma with tendon and pulmonary involvement (OMIM:615704, 3/3)
- FBXO22: Tayoun-Maawali syndrome (OMIM:621184, 1/16)
- FDX2: mitochondrial myopathy, episodic, with optic atrophy and reversible leukoencephalopathy (OMIM:251900, very rare)
- FHL1: reducing body myopathy 1B (OMIM:300718); myopathy, reducing body, X-linked, early-onset, severe (OMIM:300717, 2/2); X-linked myopathy with postural muscle atrophy (OMIM:300696, 9/9); 3 more
- FKBP14: Kyphoscoliotic Ehlers-Danlos syndrome due to FKBP22 deficiency (ORPHA:300179, frequent)
- FKBP6 (FKBP prolyl isomerase family member 6 (inactive)): Williams syndrome (ORPHA:904, frequent)
- FKRP: muscular dystrophy-dystroglycanopathy type B5 (OMIM:606612, 9/9); FKRP-related limb-girdle muscular dystrophy R9 (ORPHA:34515, very frequent); Muscle-eye-brain disease (ORPHA:588, very frequent); 5 more
- FKTN: Muscle-eye-brain disease (ORPHA:588, very frequent); muscular dystrophy-dystroglycanopathy (congenital with brain and eye anomalies), type A1 (OMIM:236670, 2/2); dilated cardiomyopathy 1X (OMIM:611615, 6/6); 3 more
- FLAD1: myopathy with abnormal lipid metabolism (OMIM:255100, occasional)
- FLNC: myofibrillar myopathy 5 (OMIM:609524)
- FLVCR1: neurodevelopmental disorder with microcephaly, absent speech, and hypotonia (OMIM:621060, 1/1)
- FRG1: Facioscapulohumeral dystrophy (ORPHA:269, very frequent); facioscapulohumeral muscular dystrophy 1 (OMIM:158900)
- GAA: Pompe disease, late-onset (OMIM:621314, 8/8); Glycogen storage disease due to acid maltase deficiency, infantile onset (ORPHA:308552, very frequent); glycogen storage disease II (OMIM:232300)
- GATB: combined oxidative phosphorylation deficiency 41 (OMIM:618838, 5/9)
- GATC: combined oxidative phosphorylation deficiency 42 (OMIM:618839, 5/9)
- GFPT1: Congenital myasthenic syndrome with glycosylation defect (ORPHA:353327, occasional)
- GGPS1 (geranylgeranyl diphosphate synthase 1): muscular dystrophy, congenital hearing loss, and ovarian insufficiency syndrome (OMIM:619518, 9/9)
- GIPC1: oculopharyngodistal myopathy 2 (OMIM:618940, 11/12)
- GMPPB: muscular dystrophy-dystroglycanopathy (congenital with brain and eye anomalies), type A14 (OMIM:615350, 8/8); muscular dystrophy-dystroglycanopathy type B14 (OMIM:615351, 4/4); autosomal recessive limb-girdle muscular dystrophy type 2T (OMIM:615352, 3/3); 5 more
- GNE: GNE myopathy (OMIM:605820)
- GOLGA2: developmental delay with hypotonia, myopathy, and brain abnormalities (OMIM:620240, 1/1)
- GOSR2: muscular dystrophy, congenital, with or without seizures (OMIM:620166, 3/3); progressive myoclonic epilepsy type 6 (OMIM:614018, 6/6)
- GTF2I: Williams syndrome (ORPHA:904, frequent)
- GTF2IRD1: Williams syndrome (ORPHA:904, frequent)
- GTF2IRD2: Williams syndrome (ORPHA:904, frequent)
- GUK1: mitochondrial DNA depletion syndrome-21 (OMIM:621071, 4/4)
- GYG1: polyglucosan body myopathy type 2 (OMIM:616199, 1/7)
- HADHA: mitochondrial trifunctional protein deficiency 1 (OMIM:609015, 7/8)
- HADHB (hydroxyacyl-CoA dehydrogenase trifunctional multienzyme complex subunit beta): mitochondrial trifunctional protein deficiency 2 (OMIM:620300, 1/3)
- HEXB: Sandhoff disease, adult form (ORPHA:309169, occasional)
- HHAT: chondrodysplasia-pseudohermaphroditism syndrome (OMIM:600092, 2/2)
- HINT1: Autosomal recessive axonal neuropathy with neuromyotonia (ORPHA:324442, frequent); Gamstorp-Wohlfart syndrome (OMIM:137200, 12/14)
- HMGCR: muscular dystrophy, limb-girdle, autosomal recessive 28 (OMIM:620375, 5/5)
- HMGCS1: congenital myopathy 28 (OMIM:621433, 5/5)
- HNRNPA1: Inclusion body myopathy with Paget disease of bone and frontotemporal dementia (ORPHA:52430, very frequent); inclusion body myopathy with early-onset Paget disease with or without frontotemporal dementia 3 (OMIM:615424, 5/5)
- HNRNPA2B1: Inclusion body myopathy with Paget disease of bone and frontotemporal dementia (ORPHA:52430, very frequent); inclusion body myopathy with early-onset Paget disease with or without frontotemporal dementia 2 (OMIM:615422)
- HNRNPDL: autosomal dominant limb-girdle muscular dystrophy type 1G (OMIM:609115)
- HSPB8: myopathy, myofibrillar, 13, with rimmed vacuoles (OMIM:621078, 6/7)
- HSPG2: Schwartz-Jampel syndrome type 1 (OMIM:255800, 1/3); Schwartz-Jampel syndrome (ORPHA:800, very frequent)
- INF2: Charcot-Marie-Tooth disease dominant intermediate E (OMIM:614455, 5/11)
- INPP5K: muscular dystrophy, congenital, with cataracts and impaired intellectual development (OMIM:617404, 10/10)
- ISCA1: Multiple mitochondrial dysfunctions syndrome type 5 (ORPHA:569274, occasional); multiple mitochondrial dysfunctions syndrome 5 (OMIM:617613, 1/2)
- ISCU: hereditary myopathy with lactic acidosis due to ISCU deficiency (OMIM:255125, 1/1)
- ITGA7: congenital muscular dystrophy due to integrin alpha-7 deficiency (OMIM:613204, 2/3)
- ITGB4: Epidermolysis bullosa simplex with pyloric atresia (ORPHA:158684, frequent)
- JAG2: muscular dystrophy, limb-girdle, autosomal recessive 27 (OMIM:619566, 10/22)
- KCNA1: Hereditary continuous muscle fiber activity (ORPHA:972, very frequent); episodic ataxia type 1 (OMIM:160120)
- KLHL41: Typical nemaline myopathy (ORPHA:171436, occasional)
- KY: myofibrillar myopathy 7 (OMIM:617114, 1/1)
- LAMA1: Ataxia-intellectual disability-oculomotor apraxia-cerebellar cysts syndrome (ORPHA:370022, occasional)
- LAMA2: muscular dystrophy, limb-girdle, autosomal recessive 23 (OMIM:618138, 6/6); congenital merosin-deficient muscular dystrophy 1A (OMIM:607855, 9/9)
- LAMP2: Danon disease (ORPHA:34587, frequent); Danon disease (OMIM:300257, 2/2)
- LARGE1: Muscle-eye-brain disease (ORPHA:588, very frequent); muscular dystrophy-dystroglycanopathy (congenital with brain and eye anomalies), type A1 (OMIM:236670, 2/2); Congenital muscular dystrophy with intellectual disability (ORPHA:370968, very frequent); 2 more
- LDB3: myofibrillar myopathy 4 (OMIM:609452)
- LDHA: glycogen storage disease due to lactate dehydrogenase M-subunit deficiency (OMIM:612933)
- LIMK1: Williams syndrome (ORPHA:904, frequent)
- LIMS2: autosomal recessive limb-girdle muscular dystrophy type 2W (OMIM:616827)
- LIPE: LIPE-related familial partial lipodystrophy (ORPHA:435660, very frequent); LIPE-related familial partial lipodystrophy (OMIM:615980, 1/3)
- LMNA (lamin A/C): Emery-Dreifuss muscular dystrophy 2, autosomal dominant (OMIM:181350, 13/13); congenital muscular dystrophy due to LMNA mutation (OMIM:613205, 4/5); Autosomal recessive Emery-Dreifuss muscular dystrophy (ORPHA:98855, very frequent); 2 more
- LMOD3: Typical nemaline myopathy (ORPHA:171436, occasional)
- LPIN1: myoglobinuria, acute recurrent, autosomal recessive (OMIM:268200, 8/8)
- LRP12: oculopharyngodistal myopathy 1 (OMIM:164310, 3/11)
- LTBP4: Duchenne muscular dystrophy (ORPHA:98896, very frequent)
- MATR3: amyotrophic lateral sclerosis type 21 (OMIM:606070, 7/11)
- MB: myopathy, sarcoplasmic body (OMIM:620286, 14/14)
- MEGF10: congenital myopathy 10B (OMIM:620249, 1/1)
- METTL27 (methyltransferase like 27): Williams syndrome (ORPHA:904, frequent)
- MFN2 (mitofusin 2): multiple symmetric lipomatosis (OMIM:151800, 1/2)
- MGME1: mitochondrial DNA depletion syndrome 11 (OMIM:615084, 2/6); Progressive external ophthalmoplegia-myopathy-emaciation syndrome (ORPHA:352447, frequent)
- MICU1: proximal myopathy with extrapyramidal signs (OMIM:615673, 12/12)
- MIEF2: combined oxidative phosphorylation deficiency 49 (OMIM:619024, 1/1)
- MLIP: myopathy with myalgia, increased serum creatine kinase, and with or without episodic rhabdomyolysis 1 (OMIM:620138, 1/1)
- MPDU1: MPDU1-CDG (ORPHA:79323, occasional)
